CellMarker Gene-Cell Type Associations
Organism: Homo sapiens
Source: Harmonizome
Cell type markers across various tissues from human and mouse scRNA-seq

CD4 peripherally derived regulatory T cell_Intestine_Human: CD38, CD69, KLRB1, LAG3
  CD4 peripherally derived regulatory T cell cell from Intestine tissue from Human (CellMarker)
Regulatory chondrocyte_Articular Cartilage_Human: CKS2, HMOX1, TMEM176A, TUBB4B
  Regulatory chondrocyte cell from Articular Cartilage tissue from Human (CellMarker)
Regulatory CD4+ T cell_Peripheral blood_Human: CD3D, CD3E, CD4, FOXP3
  Regulatory CD4+ T cell cell from Peripheral blood tissue from Human (CellMarker)
Regulatory T(Treg) cell_Spleen_Human: CD4, FOXP3, IL2RA
  Regulatory T(Treg) cell cell from Spleen tissue from Human (CL_0000815) (CellMarker)
Regulatory T(Treg) cell_Spleen_Mouse: HAVCR2, IKZF2, IL2RA, PDCD1, VSIR
  Regulatory T(Treg) cell cell from Spleen tissue from Mouse (CL_0000815) (CellMarker)
Regulatory innate lymphoid cell_Kidney_Mouse: IL7R, THY1
  Regulatory innate lymphoid cell cell from Kidney tissue from Mouse (CL_0001065) (CellMarker)
Regulatory T(Treg) cell_Blood_Mouse: CNOT6, FOXP3, IL2RA
  Regulatory T(Treg) cell cell from Blood tissue from Mouse (CL_0000815) (CellMarker)
Regulatory T(Treg) cell_Undefined_Mouse: IKZF2, IL2RA
  Regulatory T(Treg) cell cell from Undefined tissue from Mouse (CL_0000815) (CellMarker)
Regulatory T (Treg) cell_Blood_Human: CD4, CNGB1, IL2RA, IL7R, TNFRSF18
  Regulatory T (Treg) cell cell from Blood tissue from Human (CL_0000815) (CellMarker)
Regulatory T(Treg) cell_Placenta_Human: FOXP3
  Regulatory T(Treg) cell cell from Placenta tissue from Human (CL_0000815) (CellMarker)
B10 Regulatory B cell_Uterus_Human: CD19, CD5
  B10 Regulatory B cell cell from Uterus tissue from Human (CellMarker)
Memory regulatory T cell_Blood_Human: CCR4, CD4, IL2RA
  Memory regulatory T cell cell from Blood tissue from Human (CL_0002678) (CellMarker)
Regulatory B(Breg) cell_Undefined_Mouse: HAVCR1
  Regulatory B(Breg) cell cell from Undefined tissue from Mouse (CL_0000969) (CellMarker)
Thymus-derived regulatory T (Treg) cell_Thymus_Mouse: NELL1
  Thymus-derived regulatory T (Treg) cell cell from Thymus tissue from Mouse (CL_0000815) (CellMarker)
Regulatory T(Treg) cell_Nasal mucosa_Human: IL2RA
  Regulatory T(Treg) cell cell from Nasal mucosa tissue from Human (CL_0000815) (CellMarker)
Regulatory T(Treg) cell_Bone marrow_Mouse: CD74, CD81, FOXP3, GZMB, IL10, IL2RA
  Regulatory T(Treg) cell cell from Bone marrow tissue from Mouse (CL_0000815) (CellMarker)
Regulatory T(Treg) cell_Pancreatic islet_Mouse: FOXP3
  Regulatory T(Treg) cell cell from Pancreatic islet tissue from Mouse (CL_0000815) (CellMarker)
Induced regulatory T (Treg) cell_Peripheral blood_Mouse: NELL1
  Induced regulatory T (Treg) cell cell from Peripheral blood tissue from Mouse (CL_0000902) (CellMarker)
Regulatory T(Treg) cell_Heart_Human: CTLA4, ID3, IL2RA, LTB, TNFRSF18
  Regulatory T(Treg) cell cell from Heart tissue from Human (CL_0000815) (CellMarker)
Regulatory B(Breg) cell_Peripheral blood_Mouse: FCER1G
  Regulatory B(Breg) cell cell from Peripheral blood tissue from Mouse (CL_0000969) (CellMarker)
IgA+ Regulatory B cell_Intestine_Human: CD19, LOC102723407
  IgA+ Regulatory B cell cell from Intestine tissue from Human (CellMarker)
Follicular regulatory T(Tfr) cell_Intestine_Human: CXCR5
  Follicular regulatory T(Tfr) cell cell from Intestine tissue from Human (CellMarker)
Regulatory T(Treg) cell_Peritoneal fluid_Human: IL2RA
  Regulatory T(Treg) cell cell from Peritoneal fluid tissue from Human (CL_0000815) (CellMarker)
Tumor-infiltrating regulatory T cell_Lung_Human: CCR8, CCRL2, CD83, ICOS, TIGIT, TNFRSF9
  Tumor-infiltrating regulatory T cell cell from Lung tissue from Human (CellMarker)
Myoepithelial cell_Breast_Human: CD44, ITGB1, KRT14, MME, RPE65, SMN1
  Myoepithelial cell cell from Breast tissue from Human (CL_0000185) (CellMarker)
